Gene set: Hyperaldosteronism
Species: Homo sapiens
Database: Harmonizome dataset DisGeNET Gene-Disease Associations
Description: An adrenal gland hyperfunction disease that results in the overproduction of aldosterone by the adrenal glands. (Human Disease Ontology, DOID_446)
Link: https://www.disgenet.org/browser/0/1/0/C0020428
Set type: disease
Association: gene-disease associations curated from genetic association studies
Measurement: genetic association by data aggregation from genome-wide association and other genetic association studies

Genes (83):
ABCD1, ADD1, ADRB2, AGT, AGTR1, ANGPT2, APBB3, APC, AR, ARMC5, ATP1A1, ATP2B3, BDKRB2, BSND, CACNA1D, CACNA1H, CETP, CLCN2, CLCNKA, CLCNKB, CLSTN3, CRH, CRY1, CRY2, CYBB,
CYP11A1, CYP11B1, CYP11B2, CYP17A1, DRD2, EDN1, FAM131A, FLNB, G6PD, GIP, GNA12, GRK2, GRK5, GSTA1, HSD11B2, HSD3B1, INSR, KCNE1, KCNJ1, KCNJ10, KCNJ5, KCNK3, KCNK9, LCN2, LGALS14,
MEN1, MSR1, MTOR, NR3C1, NR3C2, NR5A1, OCRL, PCSK9, PIAS1, PMS2, POMC, PPARA, PRSS8, PTH, RBAK, REN, RPTOR, S100A6, SCNN1A, SCNN1B, SCNN1G, SERPINA1, SERPINE1, SFRP2, SIAH1,
SLC12A1, SLC26A3, SLC26A4, SLC5A1, SRA1, TGFB1, TP53, VPS51
